Set: PMC7063815 F1
Species: Homo sapiens
Database: Enrichr library PFOCR Pathways 2023
Study: PMC7063815
Set type: genes read from a pathway figure of a published paper
Resource: https://pfocr.wikipathways.org/

Genes (11):
- PIGQ (phosphatidylinositol glycan anchor biosynthesis class Q)
- PLP2 (proteolipid protein 2)
- MMP9 (matrix metallopeptidase 9)
- RNF168 (ring finger protein 168)
- DEPTOR (DEP domain containing MTOR interacting protein)
- MTOR (mechanistic target of rapamycin kinase)
- GPI (glucose-6-phosphate isomerase)
- PTEN (phosphatase and tensin homolog)
- TRAF2 (TNF receptor associated factor 2)
- OTUD7B (OTU deubiquitinase 7B)
- RHEB (Ras homolog, mTORC1 binding)
